Relations of Homo sapiens MAS1L in curated interaction databases, through Pathway Commons

MAS1L interacts with RPL36AL (BioGRID) [PMID 33961781].